GO term: G protein-coupled estrogen receptor activity
Species: Danio rerio
Database: Gene Ontology annotations
Description: Combining with estrogen and transmitting the signal across the membrane by activating an associated G-protein; promotes the exchange of GDP for GTP on the alpha subunit of a heterotrimeric G-protein complex.
Identifier: GO:0038054
Synonyms: G-protein coupled estrogen receptor activity
Parent terms: is a G protein-coupled receptor activity
Aspect: molecular function
Evidence codes: IDA direct assay

Genes annotated directly (1):
- gper1 (G protein-coupled estrogen receptor 1): enables, IDA PMID:19228597
